# ubiquitin-like protein ligase binding

Organism: Homo sapiens
Source: Harmonizome dataset GO Molecular Function Annotations 2023
Set type: molecular function
Association: gene-molecular function associations from curated gene annotations
Measurement: association by literature curation

Genes (290):
ABCB1, ABI2, ACTG1, ACVR1B, AICDA, AMBRA1, ANKRA2, APBB1, APC, ARIH1, ARRB1, ARRB2, ARRDC1, ASB4, ATP6V0C, ATXN3, AUP1, AXIN1, AXIN2, BAG1, BAG4, BAG5, BAG6, BCL10, BCL2,
BECN1, BLZF1, BRCA1, CALR, CAMLG, CASC3, CASP10, CASP8, CBS, CCDC50, CCNB1, CCT2, CD40, CDK5RAP3, CDKN1A, CDKN1B, CHEK2, CHKB, CLU, CTNNB1, CUL1, CUL2, CUL3, CUL4A, CUL4B,
CUL5, CXCR4, DAXX, DAZAP2, DBT, DDRGK1, DERL1, DET1, DIO2, DNAJA1, DNM1L, DTX1, DTX3L, EGFR, EGR2, EIF4E2, ELOB, ERBB3, ERLIN2, FAF1, FAF2, FANCL, FATE1, FBXO7, FBXW7,
FHIT, FOXO1, FZD4, FZD5, FZD6, FZD8, GABARAP, GABARAPL1, GABARAPL2, GABARAPL3, GGN, GLMN, GPI, GPR37, GSK3B, H2BC9, HAPSTR1, HDAC6, HERC2, HGS, HIF1A, HLTF, HM13, HSP90AA1, HSP90AB1,
HSPA1A, HSPA1B, HSPA1L, HSPA5, HSPA6, HSPA7, HSPA8, HSPA9, HSPBP1, HSPD1, IKBKE, IKBKG, ISG15, ITCH, JAK1, JKAMP, JUN, KCNH2, KDM4A, LAPTM4B, LAPTM5, LRPPRC, LTBR, MAGEA2, MAGEC2,
MAP1LC3A, MAP1LC3B, MAP1LC3B2, MAP1LC3C, MC1R, MC4R, MDM2, MFHAS1, MFN2, MID1, MOAP1, MUL1, NAE1, NDUFS2, NEDD8, NEK6, NFE2L2, NFKBIA, NGFR, NKD2, NPLOC4, OTUB1, PA2G4, PACRG, PARP9,
PATZ1, PCBP2, PER1, PIAS4, PINK1, PML, POLR2A, POU5F1, PPARGC1A, PRDX6, PRKACA, PRKACB, PRKAR1A, PRKAR2A, PRKAR2B, PRKN, PRR5L, PRR7, PSMA3, PSMD1, PTPN22, PTPRN, PYHIN1, RAD18, RALA,
RALB, RB1, RBX1, RELA, RFFL, RHOBTB3, RIGI, RIPK1, RNF186, RNF20, RNF31, RNF34, RNF40, RNF8, RPA2, RPL11, RPL17, RPL5, RPS27A, RPS27AP5, RRAGA, RTN4, SCAMP3, SCN5A, SHPRH,
SKI, SLC25A5, SLC67A1, SLF1, SLF2, SMAD2, SMAD3, SMAD5, SMAD6, SMAD7, SMC6, SMG5, SNCAIP, SNX9, SPART, SPOP, SPOPL, SQSTM1, STAM, STAT1, STAT2, STUB1, SUMO1, SUMO1P1, SUMO2,
SUMO3, SUMO4, SYT11, TANK, TCP1, TMBIM6, TNFRSF14, TNFRSF1B, TNK2, TP53, TPI1, TRAF1, TRAF2, TRAF3, TRAF4, TRAF5, TRIB1, TRIB2, TRIB3, TRIM28, TRIM37, TRIOBP, TRIP4, TSG101, TUBA1B,
TUBB2A, TXNIP, UBA52, UBB, UBE2A, UBE2B, UBE2C, UBE2D1, UBE2D2, UBE2D3, UBE2D4, UBE2G1, UBE2J1, UBE2J2, UBE2K, UBE2L3, UBE2L5, UBE2L6, UBE2N, UBE2T, UBE2W, UBOX5, UBXN1, UBXN7, UCHL1,
UQCRC1, USP13, USP2, USP25, VCL, VCP, WASHC1, WFS1, WRAP53, XRCC5, YOD1, YWHAE, YWHAZ, ZNF675, ZNF746

Link: http://amigo.geneontology.org/amigo/term/GO:0044389
